Organism: Homo sapiens
Source: Probes & Drugs

Targets (4):
- FTL (ferritin light chain): biochemical pActivity 4.55
- HPGD (15-hydroxyprostaglandin dehydrogenase): biochemical pActivity 4.85
- LMNA (lamin A/C): biochemical pActivity 7.55
- RORC (RAR related orphan receptor C): biochemical pActivity 5.05

Compound: PD226050
